Organism: Homo sapiens
Source: Harmonizome dataset DisGeNET Gene-Disease Associations
Set type: disease
Association: gene-disease associations curated from genetic association studies
Measurement: genetic association by data aggregation from genome-wide association and other genetic association studies

Genes (20):
- AMT (aminomethyltransferase)
- B3GAT1 (beta-1,3-glucuronyltransferase 1)
- BOLA3 (bolA family member 3)
- CD19 (CD19 molecule)
- GCLC (glutamate-cysteine ligase catalytic subunit)
- GCSH (glycine cleavage system protein H)
- GLDC (glycine decarboxylase)
- GLRX5 (glutaredoxin 5)
- GLYCTK (glycerate kinase)
- IRF6 (interferon regulatory factor 6)
- LIAS (lipoic acid synthetase)
- LIPT1 (lipoyltransferase 1)
- MAPK3 (mitogen-activated protein kinase 3)
- MAPK8 (mitogen-activated protein kinase 8)
- MGAT1 (alpha-1,3-mannosyl-glycoprotein 2-beta-N-acetylglucosaminyltransferase)
- OCA2 (OCA2 melanosomal transmembrane protein)
- PTPRC (protein tyrosine phosphatase receptor type C)
- SLC6A9 (solute carrier family 6 member 9)
- SURF1 (SURF1 cytochrome c oxidase assembly factor)
- UGCG (UDP-glucose ceramide glucosyltransferase)

Gene set: Nonketotic Hyperglycinemia
Link: https://www.disgenet.org/browser/0/1/0/C0751748
